microRNA set: Arhgap20
Species: Mus musculus
Database: miEAA, miRTarBase mature

microRNAs (2):
mmu-miR-181a-5p mmu-miR-425-5p
